Organism: Bos taurus
Source: Gene Ontology annotations
Aspect: biological process
Evidence codes: IBA biological aspect of ancestor; IEA electronic annotation; ISS sequence or structural similarity

Genes annotated directly (7):
- ARMCX3 (armadillo repeat containing X-linked 3): involved in, IBA
- HDAC6 (histone deacetylase 6): involved in, IEA
- HIF1A (hypoxia inducible factor 1 subunit alpha): involved in, IEA; ISS
- HSBP1 (heat shock factor binding protein 1): involved in, IEA
- MGARP (mitochondria localized glutamic acid rich protein): involved in, ISS
- NEFL (neurofilament light chain): involved in, ISS; IEA
- SPAST (spastin): involved in, ISS

Further genes annotated to more specific terms (3):
ACTR10, KIF5A, KIF5B

GO term: axonal transport of mitochondrion
The directed movement of mitochondria along microtubules in nerve cell axons.
Identifier: GO:0019896
Synonyms: axon transport of mitochondria
Parent terms: is a mitochondrion transport along microtubule; is a axonal transport
Child terms with annotated genes: anterograde axonal transport of mitochondrion (2); retrograde axonal transport of mitochondrion (1)
